Organism: Bos taurus
Source: Gene Ontology annotations
Aspect: biological process
Evidence codes: IEA electronic annotation; ISA sequence alignment

Genes annotated directly (4):
- ATF2 (activating transcription factor 2): involved in, IEA
- KCNMA1 (potassium calcium-activated channel subfamily M alpha 1): involved in, ISA PMID:8973172
- MAPK13 (mitogen-activated protein kinase 13): involved in, IEA
- PDZD8 (PDZ domain containing 8): involved in, IEA

Further genes annotated to more specific terms (17):
OXSR1, AQP1, CAPN3, EPO, SCN7A, WNK1, SLC12A5, NLK, A0AAA9TJD5, IGF1, TRPV3, WNK3, PTGS2, A0AAF6YHR7, CASP3, MYLK, SLC4A11

GO term: response to osmotic stress
Any process that results in a change in state or activity of a cell or an organism (in terms of movement, secretion, enzyme production, gene expression, etc.) as a result of a stimulus indicating an increase or decrease in the concentration of solutes outside the organism or cell.
Identifier: GO:0006970
Synonyms: osmotic response; osmotic stress response
Parent terms: is a response to stress; is a response to abiotic stimulus
Child terms with annotated genes: hypotonic response (3); hyperosmotic response (8); response to salt stress (4); response to non-ionic osmotic stress (1); cellular response to osmotic stress (15)
